Organism: Homo sapiens
Source: Enrichr library Virus-Host PPI P-HIPSTer 2020
Set type: human proteins that interact, or are predicted to interact, with a virus or viral protein
Resource: http://phipster.org/

Genes (77):
- SF3B6 (splicing factor 3b subunit 6)
- SBDS (SBDS ribosome maturation factor)
- NUCLEOLIN (nucleolin multifunctional protein)
- SREK1 (splicing regulatory glutamic acid and lysine rich protein 1)
- VARS1 (valyl-tRNA synthetase 1)
- SSB (small RNA binding exonuclease protection factor La)
- RBM8A (RNA binding motif protein 8A)
- SUMO2 (small ubiquitin like modifier 2)
- RBL1 (RB transcriptional corepressor like 1)
- RBM25 (RNA binding motif protein 25)
- STAT3 (signal transducer and activator of transcription 3)
- PTBP1 (polypyrimidine tract binding protein 1)
- SRC (SRC proto-oncogene, non-receptor tyrosine kinase)
- PUF60 (poly(U) binding splicing factor 60)
- CELF6 (CUGBP Elav-like family member 6)
- ARHGEF4 (Rho guanine nucleotide exchange factor 4)
- CUTA (cutA divalent cation tolerance homolog)
- SFPQ (splicing factor proline and glutamine rich)
- STAT1 (signal transducer and activator of transcription 1)
- APP (amyloid beta precursor protein)
- PABPC1 (poly(A) binding protein cytoplasmic 1)
- SRSF9 (serine and arginine rich splicing factor 9)
- HNRNPM (heterogeneous nuclear ribonucleoprotein M)
- PTBP2 (polypyrimidine tract binding protein 2)
- NONO (non-POU domain containing octamer binding)
- SF3B4 (splicing factor 3b subunit 4)
- TP53 (tumor protein p53)
- UBD (ubiquitin like modifier D)
- RB1 (RB transcriptional corepressor 1)
- ATM (ATM serine/threonine kinase)
- HNRNPA2B1 (heterogeneous nuclear ribonucleoprotein A2/B1)
- BRCA1 (BRCA1 DNA repair associated)
- FN1 (fibronectin 1)
- CSNK2A1 (casein kinase 2 alpha 1)
- HNRNPA3 (heterogeneous nuclear ribonucleoprotein A3)
- RBM27 (RNA binding motif protein 27)
- PFAS (phosphoribosylformylglycinamidine synthase)
- BOLL (boule RNA binding protein)
- EGFR (epidermal growth factor receptor)
- SRSF5 (serine and arginine rich splicing factor 5)
- GRB2 (growth factor receptor bound protein 2)
- SRSF2 (serine and arginine rich splicing factor 2)
- EP300 (EP300 lysine acetyltransferase)
- EEF2 (eukaryotic translation elongation factor 2)
- LRRK2 (leucine rich repeat kinase 2)
- DND1 (DND microRNA-mediated repression inhibitor 1)
- RBL2 (RB transcriptional corepressor like 2)
- HNRNPR (heterogeneous nuclear ribonucleoprotein R)
- HNRNPC (heterogeneous nuclear ribonucleoprotein C)
- CDK2 (cyclin dependent kinase 2)
- BAG3 (BAG cochaperone 3)
- U2AF2 (U2 small nuclear RNA auxiliary factor 2)
- HNRNPA1 (heterogeneous nuclear ribonucleoprotein A1)
- SYVN1 (synoviolin 1)
- PCNA (proliferating cell nuclear antigen)
- TRIM28 (tripartite motif containing 28)
- VCAM1 (vascular cell adhesion molecule 1)
- NCBP1 (nuclear cap binding protein subunit 1)
- SPINK6 (serine peptidase inhibitor Kazal type 6)
- ELAVL1 (ELAV like RNA binding protein 1)
- RPL24 (ribosomal protein L24)
- HNRNPDL (heterogeneous nuclear ribonucleoprotein D like)
- HSP90AA1 (heat shock protein 90 alpha family class A member 1)
- DYNLL1 (dynein light chain LC8-type 1)
- RBMXL3 (RBMX like 3)
- GSK3B (glycogen synthase kinase 3 beta)
- NPM1 (nucleophosmin 1)
- SRSF1 (serine and arginine rich splicing factor 1)
- RBM39 (RNA binding motif protein 39)
- TARS1 (threonyl-tRNA synthetase 1)
- TIAL1 (TIA1 cytotoxic granule associated RNA binding protein like 1)
- RBM12 (RNA binding motif protein 12)
- EFTUD2 (elongation factor Tu GTP binding domain containing 2)
- CPEB2 (cytoplasmic polyadenylation element binding protein 2)
- B2M (beta-2-microglobulin)
- CTNNB1 (catenin beta 1)
- NOL8 (nucleolar protein 8)

Gene set: Human papillomavirus type 59 ORF putative E2
